SNARE complex disassembly
Schizosaccharomyces pombe, Gene Ontology annotations

The disaggregation of the SNARE protein complex into its constituent components. The SNARE complex is a protein complex involved in membrane fusion; a stable ternary complex consisting of a four-helix bundle, usually formed from one R-SNARE and three Q-SNAREs with an ionic layer sandwiched between hydrophobic layers.

Identifier: GO:0035494
Parent terms: is a protein-containing complex disassembly; part of vesicle-mediated transport
Aspect: biological process
Evidence codes: IBA biological aspect of ancestor; IEA electronic annotation

Genes annotated directly (2):
- sec17 (alpha SNAP): involved in, IBA
- sec18 (secretory pathway protein Sec18): involved in, IEA
